# voltage-gated potassium channel activity involved in cardiac muscle cell action potential repolarization

Organism: Canis lupus familiaris
Source: Gene Ontology annotations
Aspect: molecular function
Evidence codes: IEA electronic annotation

Enables the transmembrane transfer of a potassium ion by a voltage-gated channel through the plasma membrane of a cardiac muscle cell contributing to the repolarization phase of an action potential. A voltage-gated channel is a channel whose open state is dependent on the voltage across the membrane in which it is embedded.

Genes annotated directly (1):
- KCNQ1 (potassium voltage-gated channel subfamily Q member 1): enables, IEA

Further genes annotated to more specific terms (9):
A0A8I3P4I4 A0A8I3PYI8 KCNA5 KCNE2 KCNE3 KCNE5 KCNH2 KCNJ8 SCN2B

Identifier: GO:0086008
Parent terms: is a voltage-gated potassium channel activity
Child terms with annotated genes: voltage-gated potassium channel activity involved in bundle of His cell action potential repolarization (1); voltage-gated potassium channel activity involved in atrial cardiac muscle cell action potential repolarization (2); voltage-gated potassium channel activity involved in SA node cell action potential repolarization (1); voltage-gated potassium channel activity involved in ventricular cardiac muscle cell action potential repolarization (9)
